Organism: Homo sapiens
Source: Enrichr library TRANSFAC and JASPAR PWMs
Set type: genes with a predicted binding motif of a transcription factor near the promoter
Resource: http://jaspar.genereg.net/html/DOWNLOAD/

Genes (42):
HLA-DQB1 HCP5 C7orf33 TCF19 LINC00685 VARS1 GTPBP6 NBPF14 RNF39 PFKFB3 FCGR1BP RFLNB SLC25A26 BRD2 FLOT1 ZFP57 MILR1 TNF NEU1 ARL6IP6 REXO1L1P TNXB HCG26 WASHC2A EHMT2
MIR3648-1 DDX39B GPHRB ATP6V1G2-DDX39B HLA-E GNL1 CYP21A2 ZNF292 REXO1L2P TRIM26 POM121C TRIM40 SNX5 LSM2 LOC401242 PRRC2A MIR3687

Gene list: RORA 2 (human)
